AS2
Caenorhabditis elegans, Alliance of Genome Resources curated wild-type expression

Ventral cord motor neuron, innervates dorsal muscles, no ventral counterpart

Identifier: WBbt:0003924
Parent terms: is a ventral cord neuron; is a AS neuron

Genes expressed here (33):
- zag-1 (Zinc finger E-box-binding homeobox protein zag-1): (L4 larva Ce, in situ reporter) PMID:32814896
- nsy-7 (Transcription factor nsy-7): (L4 larva Ce, in situ reporter) PMID:32814896
- unc-62 (Homeobox protein unc-62): (L4 larva Ce, in situ reporter) PMID:32814896
- mab-5 (Homeobox protein mab-5): (L4 larva Ce, in situ reporter) PMID:32814896
- ceh-100 (Homeobox domain-containing protein): (L4 larva Ce, expression assay) PMID:32814896
- unc-8 (Degenerin unc-8): (Nematoda Life Stage, in situ reporter) PMID:33378642
- ceh-74 (Homeobox domain-containing protein): (L4 larva Ce, in situ reporter) PMID:32814896
- ceh-38 (Homeobox protein ceh-38;One cut domain family member): (L4 larva Ce, in situ reporter) PMID:32814896
- coq-8 (Atypical kinase coq-8, mitochondrial): (Nematoda Life Stage, in situ reporter) PMID:16412698
- ceh-48 (One cut domain family member): (L4 larva Ce, in situ reporter) PMID:32814896
- ceh-30 (Homeobox protein ceh-30): (L4 larva Ce, in situ reporter) PMID:32814896
- ceh-89 (Homeodomain-only protein): (L4 larva Ce, expression assay) PMID:32814896
- ceh-18 (Homeobox protein ceh-18;POU domain protein): (L4 larva Ce, in situ reporter) PMID:32814896
- cho-1 (High-affinity choline transporter 1): (Nematoda Life Stage, in situ reporter) PMID:26705699
- ceh-58 (Homeobox domain-containing protein): (L4 larva Ce, expression assay) PMID:32814896
- ceh-44 (Homeobox protein cut-like ceh-44): (L4 larva Ce, expression assay) PMID:32814896
- zfh-2 (Zinc Finger and Homeobox;Zinc finger homeobox protein 4;Zinc finger protein): (L4 larva Ce, expression assay) PMID:32814896
- ceh-41 (Homeobox domain-containing protein): (L4 larva Ce, in situ reporter) PMID:32814896
- lin-39 (Homeobox protein lin-39): (Nematoda Life Stage, expression assay) PMID:31902393; (L4 larva Ce, in situ reporter) PMID:32814896; 1 more
- unc-17 (Vesicular acetylcholine transporter unc-17): (Nematoda Life Stage, in situ reporter) PMID:26705699
- ceh-39 (Homeobox protein ceh-39): (L4 larva Ce, in situ reporter) PMID:32814896
- ace-2 (Carboxylic ester hydrolase): (Nematoda Life Stage, in situ reporter) PMID:26705699
- unc-53 (Adapter protein unc-53;Calponin-homology (CH) domain-containing protein): (Nematoda Life Stage, in situ reporter) PMID:12091307
- ceh-21 (Homeobox protein ceh-21): (L4 larva Ce, in situ reporter) PMID:32814896
- exc-7 (RRM domain-containing protein): (Nematoda Life Stage, immunohistochemistry) PMID:10403820
- ceh-20 (Homeobox protein ceh-20): (L4 larva Ce, expression assay) PMID:32814896
- ceh-88 (Homeobox domain-containing protein): (L4 larva Ce, in situ reporter) PMID:32814896
- ceh-13 (Homeobox protein ceh-13): (L4 larva Ce, in situ reporter) PMID:32814896
- unc-3 (Transcription factor unc-3): (Nematoda Life Stage, expression assay) PMID:31902393
- lin-41 (Protein lin-41): (Nematoda Life Stage, expression assay) PMID:35622497
- unc-55 (Nuclear hormone receptor unc-55): (Nematoda Life Stage, in situ reporter) PMID:23376536
- ceh-82 (Homeobox domain-containing protein): (L4 larva Ce, in situ reporter) PMID:32814896
- unc-4 (Homeobox protein unc-4): (L4 larva Ce, expression assay) PMID:32814896
